GO term: chemorepulsion of axon
Species: Caenorhabditis elegans
Database: Gene Ontology annotations
Description: The process in which a neuron growth cone is directed to a specific target site in response to a repulsive chemical cue.
Identifier: GO:0061643
Parent terms: is a negative chemotaxis; part of axon guidance; part of cellular response to chemical stimulus
Aspect: biological process
Evidence codes: IGI genetic interaction; IMP mutant phenotype

Genes annotated directly (6):
- ced-10 (Ras-related protein ced-10): involved in, IGI with mig-2 PMID:25371370
- mig-2 (Ras-related C3 botulinum toxin substrate 1;Signal recognition particle protein): involved in, IGI with ced-10 PMID:25371370
- unc-33 (Amidohydrolase-related domain-containing protein;Protein unc-33): involved in, IMP PMID:25371370
- unc-40 (Netrin receptor unc-40): involved in, IMP PMID:25371370
- unc-44 (AO66 ankyrin;Ankyrin-2;Trans-sialidase;UNC-44;ZU5 domain-containing protein): involved in, IMP PMID:25371370
- unc-5 (Netrin receptor unc-5): involved in, IMP PMID:25371370
